Organism: Gallus gallus
Source: Gene Ontology annotations
Aspect: cellular component
Evidence codes: IBA biological aspect of ancestor; IEA electronic annotation; ISS sequence or structural similarity

Genes annotated directly (4):
- ABRAXAS2: part of, IEA
- BABAM1: part of, IEA
- BRCC3 (BRCA1/BRCA2-containing complex subunit 3): part of, IEA; IBA
- BRE (brain and reproductive organ-expressed (TNFRSF1A modulator)): part of, IEA; ISS

GO term: BRISC complex
A protein complex that contains the FAM175B/ABRO1, BRCC3/BRCC36, BRE/BRCC45 and MERIT40/NBA1 proteins, and specifically cleaves K63-linked polyubiquitin chains.
Identifier: GO:0070552
Parent terms: is a nuclear protein-containing complex
